Organism: Schizosaccharomyces pombe
Source: Gene Ontology annotations
Aspect: molecular function
Evidence codes: IBA biological aspect of ancestor; IEA electronic annotation; IMP mutant phenotype; ISO sequence orthology

Genes annotated directly (6):
- mpd1 (thioredoxin family protein): enables, ISO
- pdi1: enables, IEA; IBA
- pdi2: enables, IMP PMID:16850188; IEA; IBA
- pdi3: enables, IMP PMID:20204527
- pdi4: enables, IEA; ISO
- pdi5: enables, ISO

GO term: protein disulfide isomerase activity
Catalysis of the rearrangement of both intrachain and interchain disulfide bonds in proteins.
Identifier: GO:0003756
Synonyms: disulphide bond formation; protein disulfide-isomerase; protein disulphide isomerase activity; protein thiol-disulfide exchange; protein thiol-disulphide exchange
Parent terms: is a intramolecular oxidoreductase activity, transposing S-S bonds; is a catalytic activity, acting on a protein
